microRNA set: integrin-mediated signaling pathway (GO:0007229)
Species: Homo sapiens
Database: miEAA, GO Annotations indirect mature

microRNAs (1051):
hsa-miR-6867-3p hsa-miR-658 hsa-miR-4429 hsa-miR-4302 hsa-miR-429 hsa-let-7i-5p hsa-miR-1910-3p hsa-miR-4795-3p hsa-miR-101-3p hsa-miR-345-5p hsa-miR-200b-3p hsa-let-7g-5p hsa-miR-6848-3p hsa-miR-4524b-5p hsa-miR-4720-5p hsa-miR-577 hsa-miR-1255b-5p hsa-miR-5787 hsa-miR-378b hsa-miR-4710 hsa-miR-640 hsa-miR-6833-5p hsa-miR-3119 hsa-miR-4650-3p hsa-miR-6864-5p
hsa-miR-518a-5p hsa-miR-2467-3p hsa-miR-4468 hsa-miR-1266-3p hsa-miR-152-3p hsa-miR-548bb-5p hsa-miR-3692-3p hsa-miR-6867-5p hsa-miR-6756-3p hsa-miR-625-3p hsa-miR-548bb-3p hsa-miR-4506 hsa-miR-548ae-5p hsa-miR-8052 hsa-miR-5197-3p hsa-miR-1252-3p hsa-miR-1305 hsa-miR-6827-3p hsa-miR-378i hsa-miR-450b-5p hsa-miR-144-5p hsa-miR-223-3p hsa-miR-4508 hsa-miR-3621 hsa-miR-4481
hsa-miR-4521 hsa-miR-3672 hsa-miR-519d-3p hsa-miR-766-3p hsa-miR-3929 hsa-miR-6818-5p hsa-miR-7976 hsa-miR-4501 hsa-miR-3529-3p hsa-miR-670-3p hsa-miR-25-5p hsa-miR-378c hsa-miR-4764-5p hsa-miR-6785-5p hsa-miR-6089 hsa-miR-6838-5p hsa-miR-6718-5p hsa-miR-6780a-5p hsa-miR-370-5p hsa-miR-4478 hsa-miR-3184-5p hsa-miR-6861-5p hsa-miR-320e hsa-miR-4267 hsa-miR-519c-3p
hsa-miR-203a-3p hsa-miR-5000-5p hsa-miR-6855-3p hsa-miR-6503-3p hsa-miR-136-5p hsa-miR-377-5p hsa-miR-4685-3p hsa-miR-576-5p hsa-miR-32-5p hsa-miR-888-3p hsa-miR-8064 hsa-miR-4635 hsa-miR-6842-3p hsa-miR-5186 hsa-miR-5702 hsa-miR-6766-5p hsa-miR-370-3p hsa-miR-4695-5p hsa-miR-4524a-3p hsa-miR-3133 hsa-miR-141-3p hsa-miR-1295b-5p hsa-miR-644a hsa-miR-376a-5p hsa-miR-3622b-5p
hsa-miR-199a-5p hsa-miR-486-3p hsa-miR-548b-3p hsa-miR-29b-1-5p hsa-miR-583 hsa-miR-548h-5p hsa-miR-3120-5p hsa-miR-4666a-5p hsa-miR-6511a-3p hsa-miR-381-3p hsa-miR-92a-3p hsa-miR-6783-3p hsa-miR-4482-5p hsa-miR-4650-5p hsa-miR-6514-5p hsa-miR-488-3p hsa-miR-17-5p hsa-miR-3646 hsa-miR-3189-3p hsa-miR-6760-5p hsa-miR-4705 hsa-miR-548ay-5p hsa-miR-539-5p hsa-miR-6513-3p hsa-miR-19b-3p
hsa-miR-520a-3p hsa-miR-4694-3p hsa-miR-433-3p hsa-miR-548x-3p hsa-miR-6821-5p hsa-miR-3130-5p hsa-miR-663a hsa-miR-142-5p hsa-miR-548ah-3p hsa-miR-548ad-5p hsa-miR-3692-5p hsa-miR-302f hsa-miR-449a hsa-miR-1206 hsa-miR-762 hsa-miR-8062 hsa-miR-26b-5p hsa-miR-6780b-5p hsa-miR-514b-5p hsa-miR-503-3p hsa-miR-363-3p hsa-miR-4804-3p hsa-miR-4756-3p hsa-miR-3120-3p hsa-miR-548n
hsa-miR-3199 hsa-miR-200a-3p hsa-miR-579-3p hsa-miR-6845-3p hsa-miR-6792-5p hsa-miR-887-5p hsa-miR-363-5p hsa-miR-6813-3p hsa-miR-18b-5p hsa-miR-375-3p hsa-miR-7-1-3p hsa-miR-329-3p hsa-let-7d-5p hsa-miR-1294 hsa-miR-1253 hsa-miR-3688-3p hsa-miR-4649-5p hsa-miR-3661 hsa-miR-8485 hsa-miR-4706 hsa-miR-636 hsa-miR-548ab hsa-miR-520a-5p hsa-miR-548b-5p hsa-miR-4789-3p
hsa-miR-4329 hsa-miR-4529-3p hsa-miR-130a-3p hsa-miR-4999-5p hsa-miR-3622a-3p hsa-miR-365a-5p hsa-miR-29a-5p hsa-miR-221-3p hsa-miR-23c hsa-miR-522-3p hsa-miR-4693-3p hsa-miR-190b-5p hsa-miR-527 hsa-miR-5695 hsa-miR-6734-3p hsa-miR-5190 hsa-miR-25-3p hsa-miR-4295 hsa-miR-149-3p hsa-miR-4735-3p hsa-miR-1193 hsa-miR-548ak hsa-miR-130b-3p hsa-miR-627-3p hsa-miR-6724-5p
hsa-miR-4772-3p hsa-miR-4766-5p hsa-miR-490-3p hsa-miR-330-3p hsa-miR-4514 hsa-miR-8084 hsa-miR-652-5p hsa-miR-520e-3p hsa-miR-1236-3p hsa-miR-23b-5p hsa-miR-4524a-5p hsa-miR-6499-3p hsa-miR-1343-3p hsa-let-7b-3p hsa-miR-431-5p hsa-miR-146b-3p hsa-miR-4764-3p hsa-miR-373-5p hsa-miR-4793-5p hsa-miR-6745 hsa-miR-940 hsa-miR-6506-5p hsa-miR-3179 hsa-miR-5196-5p hsa-miR-215-5p
hsa-miR-29b-3p hsa-miR-485-5p hsa-miR-98-5p hsa-miR-4643 hsa-miR-4720-3p hsa-miR-646 hsa-miR-1255a hsa-miR-302a-3p hsa-miR-185-5p hsa-miR-1228-3p hsa-miR-3173-3p hsa-miR-6769b-3p hsa-miR-6501-3p hsa-miR-3176 hsa-miR-30a-5p hsa-miR-4513 hsa-miR-29a-3p hsa-miR-4752 hsa-miR-378a-3p hsa-miR-580-5p hsa-miR-181d-3p hsa-miR-1827 hsa-miR-4460 hsa-miR-372-5p hsa-miR-513c-5p
hsa-miR-8053 hsa-miR-548at-5p hsa-miR-3198 hsa-miR-1972 hsa-miR-4768-3p hsa-miR-1468-5p hsa-miR-6729-5p hsa-miR-4292 hsa-miR-6808-5p hsa-miR-7156-3p hsa-miR-133b hsa-miR-141-5p hsa-miR-558 hsa-miR-96-3p hsa-miR-500a-3p hsa-miR-140-5p hsa-miR-330-5p hsa-miR-548x-5p hsa-miR-4799-3p hsa-miR-517a-3p hsa-miR-6871-5p hsa-miR-532-5p hsa-miR-4325 hsa-miR-378a-5p hsa-miR-553
hsa-miR-301a-3p hsa-let-7e-5p hsa-miR-625-5p hsa-miR-30e-5p hsa-miR-889-3p hsa-miR-6885-3p hsa-miR-548aj-5p hsa-miR-6847-5p hsa-miR-140-3p hsa-miR-15a-5p hsa-miR-4745-5p hsa-miR-124-3p hsa-miR-6749-3p hsa-miR-1321 hsa-miR-4458 hsa-miR-6774-5p hsa-miR-3131 hsa-miR-1323 hsa-miR-6883-3p hsa-miR-4755-5p hsa-miR-19b-1-5p hsa-miR-101-5p hsa-miR-548ap-3p hsa-miR-6507-3p hsa-miR-301b-3p
hsa-miR-34a-5p hsa-miR-548j-3p hsa-miR-4718 hsa-miR-1180-3p hsa-miR-98-3p hsa-miR-4697-3p hsa-miR-559 hsa-miR-4722-5p hsa-miR-3689a-3p hsa-miR-8081 hsa-miR-4649-3p hsa-miR-33a-3p hsa-miR-188-3p hsa-miR-764 hsa-miR-505-3p hsa-miR-4708-5p hsa-miR-2278 hsa-miR-30c-2-3p hsa-miR-296-3p hsa-miR-520d-3p hsa-miR-99b-3p hsa-miR-6511b-3p hsa-miR-4493 hsa-miR-224-5p hsa-miR-204-5p
hsa-miR-199a-3p hsa-miR-1297 hsa-miR-5585-5p hsa-miR-9500 hsa-miR-8082 hsa-miR-6770-5p hsa-miR-7515 hsa-miR-6794-3p hsa-miR-8061 hsa-miR-371a-5p hsa-miR-5689 hsa-miR-9-5p hsa-miR-216a-3p hsa-miR-642a-3p hsa-miR-4785 hsa-miR-6890-3p hsa-miR-5698 hsa-miR-1287-5p hsa-miR-6507-5p hsa-miR-3922-3p hsa-miR-5588-5p hsa-miR-4451 hsa-miR-106b-5p hsa-miR-5196-3p hsa-miR-7107-5p
hsa-miR-548p hsa-miR-7152-5p hsa-miR-3606-3p hsa-miR-4538 hsa-miR-302c-5p hsa-miR-1295b-3p hsa-miR-206 hsa-miR-221-5p hsa-miR-4739 hsa-miR-4520-2-3p hsa-miR-4531 hsa-miR-3162-5p hsa-miR-6887-3p hsa-miR-939-3p hsa-miR-515-3p hsa-miR-4306 hsa-miR-122-3p hsa-miR-567 hsa-miR-376b-3p hsa-miR-4723-5p hsa-miR-6835-5p hsa-miR-33b-5p hsa-miR-4694-5p hsa-miR-6779-5p hsa-miR-3177-5p
hsa-miR-4644 hsa-miR-4753-3p hsa-miR-92b-3p hsa-miR-30d-3p hsa-miR-1289 hsa-miR-193b-3p hsa-miR-300 hsa-miR-6778-3p hsa-miR-6727-3p hsa-miR-4316 hsa-miR-3681-3p hsa-miR-7854-3p hsa-miR-581 hsa-miR-874-3p hsa-miR-423-5p hsa-miR-422a hsa-miR-3666 hsa-miR-6840-3p hsa-miR-138-5p hsa-miR-517c-3p hsa-miR-1537-5p hsa-miR-5692b hsa-miR-383-3p hsa-miR-3529-5p hsa-miR-3923
hsa-miR-4455 hsa-miR-7160-5p hsa-miR-4495 hsa-miR-6809-3p hsa-miR-9-3p hsa-miR-3622b-3p hsa-miR-891b hsa-miR-8083 hsa-miR-30c-1-3p hsa-miR-548aw hsa-miR-145-3p hsa-miR-548t-3p hsa-miR-188-5p hsa-miR-302d-3p hsa-miR-4422 hsa-miR-195-5p hsa-miR-4796-3p hsa-miR-3689c hsa-miR-4271 hsa-miR-144-3p hsa-miR-6773-5p hsa-miR-513c-3p hsa-miR-769-5p hsa-miR-6815-5p hsa-miR-5011-5p
hsa-miR-620 hsa-miR-6790-3p hsa-miR-362-3p hsa-miR-3913-5p hsa-miR-320d hsa-miR-7114-3p hsa-miR-181a-5p hsa-miR-103a-3p hsa-miR-548y hsa-miR-3183 hsa-miR-873-3p hsa-miR-6744-3p hsa-miR-3935 hsa-miR-3202 hsa-miR-3065-5p hsa-miR-6765-3p hsa-miR-5590-3p hsa-miR-6843-3p hsa-miR-6864-3p hsa-miR-4308 hsa-miR-3648 hsa-miR-190a-5p hsa-miR-150-5p hsa-miR-6516-3p hsa-miR-424-5p
hsa-miR-324-3p hsa-miR-7155-3p hsa-miR-105-5p hsa-miR-6787-5p hsa-miR-3613-5p hsa-miR-548am-3p hsa-miR-449c-5p hsa-miR-5010-3p hsa-miR-548w hsa-miR-765 hsa-miR-659-5p hsa-miR-320c hsa-miR-424-3p hsa-miR-642b-3p hsa-miR-503-5p hsa-miR-6801-3p hsa-miR-4723-3p hsa-miR-1247-3p hsa-miR-4639-3p hsa-miR-379-5p hsa-miR-1277-5p hsa-miR-548ad-3p hsa-miR-4511 hsa-miR-183-5p hsa-miR-374a-5p
hsa-miR-6131 hsa-miR-562 hsa-miR-6499-5p hsa-miR-133a-3p hsa-miR-520g-3p hsa-miR-1296-5p hsa-miR-20b-5p hsa-miR-6516-5p hsa-miR-4645-5p hsa-miR-5192 hsa-miR-335-3p hsa-miR-4733-3p hsa-miR-6884-5p hsa-miR-374b-5p hsa-miR-196a-3p hsa-miR-6780a-3p hsa-miR-500a-5p hsa-miR-30c-5p hsa-miR-196a-5p hsa-miR-4665-5p hsa-miR-650 hsa-miR-296-5p hsa-miR-1468-3p hsa-miR-33b-3p hsa-miR-4722-3p
hsa-miR-6787-3p hsa-miR-7154-5p hsa-miR-711 hsa-miR-210-3p hsa-miR-142-3p hsa-miR-20a-3p hsa-miR-4525 hsa-miR-6742-3p hsa-miR-2861 hsa-miR-3159 hsa-miR-4262 hsa-miR-3663-3p hsa-miR-497-5p hsa-miR-130b-5p hsa-miR-331-3p hsa-miR-190a-3p hsa-miR-5682 hsa-miR-6722-3p hsa-miR-1273h-5p hsa-miR-6802-5p hsa-miR-1183 hsa-let-7b-5p hsa-miR-3665 hsa-miR-3130-3p hsa-miR-184
hsa-miR-297 hsa-miR-320a-3p hsa-miR-4446-5p hsa-miR-4692 hsa-miR-1226-3p hsa-miR-4536-5p hsa-miR-4294 hsa-miR-6844 hsa-miR-20a-5p hsa-miR-3126-3p hsa-miR-5193 hsa-miR-548as-5p hsa-miR-525-5p hsa-miR-4457 hsa-miR-3180-5p hsa-miR-4662a-5p hsa-miR-1912-3p hsa-miR-4731-5p hsa-miR-4418 hsa-miR-4263 hsa-miR-222-3p hsa-miR-452-3p hsa-miR-34c-5p hsa-miR-6799-3p hsa-miR-1292-3p
hsa-miR-222-5p hsa-miR-6717-5p hsa-miR-6513-5p hsa-miR-6833-3p hsa-miR-450a-1-3p hsa-let-7a-3p hsa-miR-6861-3p hsa-miR-3135b hsa-miR-4673 hsa-miR-591 hsa-miR-6827-5p hsa-miR-767-5p hsa-miR-4659a-3p hsa-miR-1825 hsa-miR-6875-3p hsa-miR-1909-3p hsa-miR-6747-3p hsa-miR-7157-5p hsa-miR-1264 hsa-miR-3178 hsa-miR-7162-3p hsa-miR-1265 hsa-miR-5681a hsa-miR-4659b-3p hsa-miR-1229-3p
hsa-miR-4289 hsa-miR-6881-3p hsa-miR-6817-3p hsa-miR-135b-3p hsa-miR-8054 hsa-miR-3166 hsa-miR-5591-5p hsa-miR-4760-5p hsa-miR-8063 hsa-miR-6726-5p hsa-miR-1207-3p hsa-miR-6504-3p hsa-miR-548d-5p hsa-miR-633 hsa-miR-194-5p hsa-miR-5001-5p hsa-miR-6090 hsa-miR-451a hsa-miR-15b-5p hsa-miR-6778-5p hsa-miR-4534 hsa-miR-5692c hsa-miR-671-5p hsa-miR-548c-5p hsa-miR-3065-3p
hsa-miR-3609 hsa-miR-155-5p hsa-miR-3919 hsa-miR-548j-5p hsa-miR-23a-5p hsa-miR-485-3p hsa-miR-548az-5p hsa-miR-5693 hsa-miR-186-3p hsa-miR-509-5p hsa-miR-6865-3p hsa-miR-519e-3p hsa-miR-524-5p hsa-miR-4716-3p hsa-miR-6825-5p hsa-miR-7845-5p hsa-miR-200c-3p hsa-miR-4779 hsa-miR-7111-5p hsa-miR-191-5p hsa-miR-1205 hsa-miR-4537 hsa-miR-548t-5p hsa-miR-125a-5p hsa-miR-126-5p
hsa-miR-1228-5p hsa-miR-6752-5p hsa-miR-548l hsa-miR-3978 hsa-miR-378j hsa-miR-4300 hsa-miR-4309 hsa-miR-548ae-3p hsa-miR-3190-5p hsa-miR-6797-5p hsa-miR-302c-3p hsa-miR-4695-3p hsa-miR-548h-3p hsa-miR-4520-5p hsa-miR-7110-3p hsa-miR-6869-5p hsa-miR-6788-5p hsa-miR-604 hsa-miR-96-5p hsa-miR-6762-5p hsa-miR-6877-3p hsa-miR-5001-3p hsa-miR-4668-3p hsa-miR-31-5p hsa-miR-3925-3p
hsa-miR-942-5p hsa-miR-4688 hsa-miR-3910 hsa-miR-6837-3p hsa-miR-146a-5p hsa-miR-766-5p hsa-miR-10a-5p hsa-miR-545-3p hsa-miR-145-5p hsa-miR-212-5p hsa-miR-4757-5p hsa-miR-4747-5p hsa-miR-548o-3p hsa-miR-5589-5p hsa-miR-7853-5p hsa-miR-203b-5p hsa-miR-4781-5p hsa-miR-3941 hsa-miR-3190-3p hsa-miR-1-3p hsa-miR-34b-5p hsa-miR-548ah-5p hsa-miR-369-3p hsa-miR-16-5p hsa-miR-5004-3p
hsa-miR-543 hsa-miR-3664-5p hsa-miR-302b-3p hsa-miR-744-5p hsa-miR-378h hsa-miR-5680 hsa-miR-323a-3p hsa-miR-342-3p hsa-miR-93-5p hsa-miR-1324 hsa-miR-5094 hsa-miR-4279 hsa-miR-6744-5p hsa-miR-4477a hsa-miR-4740-3p hsa-miR-3914 hsa-miR-548aq-5p hsa-miR-520f-3p hsa-miR-4485-5p hsa-miR-920 hsa-miR-7977 hsa-miR-454-3p hsa-miR-6810-3p hsa-miR-492 hsa-miR-6077
hsa-miR-378d hsa-miR-637 hsa-miR-340-3p hsa-miR-16-1-3p hsa-miR-6799-5p hsa-miR-373-3p hsa-miR-126-3p hsa-miR-519b-3p hsa-miR-6794-5p hsa-miR-143-3p hsa-miR-30b-3p hsa-miR-542-3p hsa-miR-548au-5p hsa-miR-6789-3p hsa-miR-1260a hsa-miR-1249-5p hsa-miR-498-5p hsa-miR-455-3p hsa-miR-5582-5p hsa-miR-3074-5p hsa-let-7f-5p hsa-miR-4768-5p hsa-miR-30d-5p hsa-miR-548c-3p hsa-miR-6740-3p
hsa-miR-4667-3p hsa-miR-7847-3p hsa-miR-619-5p hsa-miR-4500 hsa-miR-193a-3p hsa-miR-7111-3p hsa-miR-5093 hsa-miR-4677-3p hsa-miR-130a-5p hsa-miR-1234-3p hsa-miR-23a-3p hsa-miR-655-3p hsa-miR-670-5p hsa-miR-642a-5p hsa-miR-526b-3p hsa-miR-4287 hsa-miR-2682-5p hsa-miR-6829-3p hsa-miR-548av-5p hsa-miR-889-5p hsa-miR-135a-5p hsa-miR-664b-3p hsa-miR-3934-5p hsa-miR-7703 hsa-miR-6736-3p
hsa-miR-134-5p hsa-miR-372-3p hsa-miR-548aa hsa-miR-6894-5p hsa-miR-548aj-3p hsa-miR-6836-5p hsa-miR-6086 hsa-miR-548d-3p hsa-miR-6803-5p hsa-miR-30a-3p hsa-miR-21-5p hsa-miR-1301-3p hsa-miR-6839-5p hsa-miR-4729 hsa-miR-4799-5p hsa-miR-4492 hsa-miR-33a-5p hsa-miR-6836-3p hsa-miR-6751-5p hsa-miR-93-3p hsa-miR-181d-5p hsa-miR-1225-3p hsa-miR-4310 hsa-miR-6891-5p hsa-miR-877-3p
hsa-miR-6743-5p hsa-miR-139-3p hsa-miR-4487 hsa-miR-4728-5p hsa-miR-4709-3p hsa-miR-548am-5p hsa-miR-1281 hsa-miR-4483 hsa-miR-519d-5p hsa-miR-6893-5p hsa-miR-199b-5p hsa-miR-548a-5p hsa-miR-135b-5p hsa-let-7a-5p hsa-miR-924 hsa-miR-5571-5p hsa-miR-6814-5p hsa-miR-18a-5p hsa-miR-30e-3p hsa-miR-6791-5p hsa-miR-183-3p hsa-miR-223-5p hsa-miR-185-3p hsa-miR-3659 hsa-miR-148b-3p
hsa-miR-153-5p hsa-miR-371b-5p hsa-miR-136-3p hsa-miR-26a-5p hsa-miR-1224-3p hsa-miR-448 hsa-miR-4452 hsa-miR-137-3p hsa-miR-6756-5p hsa-miR-6845-5p hsa-miR-7850-5p hsa-miR-2114-5p hsa-miR-487a-3p hsa-miR-6873-3p hsa-miR-511-3p hsa-miR-631 hsa-miR-181b-5p hsa-miR-7110-5p hsa-miR-196b-5p hsa-miR-7151-3p hsa-miR-4299 hsa-miR-6878-3p hsa-miR-432-3p hsa-miR-5696 hsa-miR-8070
hsa-miR-365b-5p hsa-miR-4725-3p hsa-miR-6757-5p hsa-miR-1270 hsa-miR-138-2-3p hsa-miR-3127-3p hsa-miR-4269 hsa-miR-548m hsa-miR-512-3p hsa-miR-302d-5p hsa-miR-3156-3p hsa-miR-6821-3p hsa-miR-590-5p hsa-miR-4776-5p hsa-miR-2277-3p hsa-miR-122b-3p hsa-miR-1180-5p hsa-miR-509-3-5p hsa-miR-4498 hsa-miR-3136-3p hsa-miR-4668-5p hsa-miR-4522 hsa-miR-3650 hsa-miR-3173-5p hsa-miR-7-5p
hsa-miR-4535 hsa-miR-224-3p hsa-miR-1910-5p hsa-miR-216a-5p hsa-miR-3162-3p hsa-miR-7855-5p hsa-miR-484 hsa-miR-133a-5p hsa-miR-539-3p hsa-miR-4658 hsa-miR-127-5p hsa-miR-520d-5p hsa-miR-125b-1-3p hsa-miR-3122 hsa-miR-6807-5p hsa-miR-548z hsa-miR-7159-5p hsa-miR-3674 hsa-miR-149-5p hsa-miR-3926 hsa-miR-298 hsa-miR-378e hsa-miR-548k hsa-miR-4713-5p hsa-miR-520c-3p
hsa-let-7c-5p hsa-miR-4307 hsa-miR-1279 hsa-miR-513a-3p hsa-miR-8073 hsa-miR-520b-3p hsa-miR-199b-3p hsa-miR-548f-5p hsa-miR-613 hsa-miR-4539 hsa-miR-4505 hsa-miR-647 hsa-miR-3148 hsa-miR-449b-5p hsa-miR-23b-3p hsa-miR-5006-3p hsa-miR-6126 hsa-miR-4453 hsa-miR-3924 hsa-miR-6882-3p hsa-miR-4433a-3p hsa-miR-1233-5p hsa-miR-548s hsa-miR-4272 hsa-miR-1260b
hsa-miR-3613-3p hsa-miR-4736 hsa-miR-3158-5p hsa-miR-6804-3p hsa-miR-148a-3p hsa-miR-5047 hsa-miR-6124 hsa-miR-4745-3p hsa-let-7f-1-3p hsa-miR-5697 hsa-miR-1275 hsa-miR-3927-5p hsa-miR-107 hsa-miR-3182 hsa-miR-548i hsa-miR-6722-5p hsa-miR-6852-5p hsa-miR-4499 hsa-miR-7106-5p hsa-miR-548ac hsa-miR-574-5p hsa-miR-205-5p hsa-miR-6715b-5p hsa-miR-3152-3p hsa-miR-24-3p
hsa-miR-378f hsa-miR-6732-5p hsa-miR-181c-3p hsa-miR-6865-5p hsa-miR-541-5p hsa-miR-3689b-3p hsa-miR-548ar-5p hsa-miR-17-3p hsa-miR-6893-3p hsa-miR-6511a-5p hsa-miR-4717-3p hsa-miR-4756-5p hsa-miR-5010-5p hsa-miR-3690 hsa-miR-382-3p hsa-miR-580-3p hsa-miR-30b-5p hsa-miR-335-5p hsa-miR-1250-3p hsa-miR-320b hsa-miR-6842-5p hsa-miR-186-5p hsa-miR-1293 hsa-miR-4728-3p hsa-miR-197-3p
hsa-miR-19a-3p hsa-miR-6871-3p hsa-miR-22-3p hsa-miR-5589-3p hsa-miR-21-3p hsa-miR-6819-3p hsa-miR-16-2-3p hsa-miR-4662a-3p hsa-miR-4789-5p hsa-miR-605-3p hsa-miR-629-3p hsa-miR-367-3p hsa-miR-125a-3p hsa-miR-452-5p hsa-miR-3652 hsa-miR-656-3p hsa-miR-873-5p hsa-miR-635 hsa-miR-649 hsa-miR-759 hsa-miR-4266 hsa-miR-608 hsa-miR-451b hsa-miR-665 hsa-miR-4666a-3p
hsa-miR-128-3p hsa-miR-3121-5p hsa-miR-615-3p hsa-miR-376a-3p hsa-miR-5588-3p hsa-miR-548g-5p hsa-miR-548o-5p hsa-miR-125b-5p hsa-miR-27a-3p hsa-miR-4502 hsa-miR-3911 hsa-miR-15b-3p hsa-miR-3977 hsa-miR-195-3p hsa-miR-7-2-3p hsa-miR-1976 hsa-miR-338-3p hsa-miR-1233-3p hsa-miR-4284 hsa-miR-340-5p hsa-miR-3682-3p hsa-miR-202-3p hsa-miR-520h hsa-miR-551b-5p hsa-miR-6870-5p
hsa-miR-99a-5p hsa-miR-6721-5p hsa-miR-122-5p hsa-miR-29c-3p hsa-miR-1908-5p hsa-miR-519a-3p hsa-miR-5582-3p hsa-miR-3160-3p hsa-miR-603 hsa-miR-6846-3p hsa-miR-548aq-3p hsa-miR-302e hsa-miR-616-5p hsa-miR-182-5p hsa-miR-3912-3p hsa-miR-4438 hsa-miR-548ap-5p hsa-miR-302b-5p hsa-miR-181c-5p hsa-miR-339-5p hsa-miR-6132 hsa-miR-5008-5p hsa-miR-4652-3p hsa-miR-660-3p hsa-miR-3612
hsa-miR-4430 hsa-miR-1538 hsa-miR-519e-5p hsa-miR-509-3p hsa-miR-432-5p hsa-miR-6883-5p hsa-miR-4423-3p hsa-miR-4802-3p hsa-miR-192-5p hsa-miR-6790-5p hsa-miR-6869-3p hsa-miR-4465 hsa-miR-5089-5p hsa-miR-218-5p hsa-miR-515-5p hsa-miR-18a-3p hsa-miR-154-3p hsa-miR-7159-3p hsa-miR-6791-3p hsa-miR-106a-5p hsa-miR-6515-3p hsa-miR-338-5p hsa-miR-129-5p hsa-miR-4257 hsa-miR-3157-3p
hsa-miR-6854-3p
